Organism: Homo sapiens
Source: Harmonizome dataset CTD Gene-Disease Associations
Set type: disease
Association: gene-disease associations by manual literature curation
Measurement: association by literature curation

Genes (463):
CXCL1, CCR3, TNF, TLR4, HRH1, HSPA5, IL4, CCL8, SLC39A1, SLC39A4, UPP1, SLC30A4, SERPINE1, PTPN6, IL6, CCL11, SLC39A14, IL15, IL13, IL10, CCL3, IL5, CXCL8, CCL2, CSF2,
CXCL10, ICAM1, GCLM, IL1B, GSTM1, NQO1, IFNG, CCL4, TLR2, IL12B, CXCL5, CCL5, IL1A, IL2, MYC, HMOX1, MUC5AC, CAV1, CCL7, CCR5, CCL20, PCNA, FTH1, CCL17, CAT,
SOD1, NOS2, GSTP1, S100A4, CXCL2, PLAUR, C3, CD14, HSPA1A, VCAM1, NFKBIA, SELP, PTGS2, NFKB1, GZMA, GCLC, CCL19, CALCA, GSTT1, CRP, IL33R, FABP1, SLC7A11, IL18, APOE,
SOD2, CLU, IL1RN, PTPRCAP, SPP1, TIMP1, SOCS3, EGFR, DUSP1, MMP9, IL4R, ARG2, CD44, CCNB1, CYTIP, TBX21, SQSTM1, FOSL1, PTGS1, SLPI, INHBA, FOS, DBP, F7, IGFBP3,
ISG15, KIF23, MAPK1, IFIT1, RHOA, HSPA6, TXN, DUSP5, FCER1G, ANXA1, THBD, MMP8, PPA1, ODC1, TNFAIP6, CDKN1A, F3, SAA3P, TAC1, TNFSF10, CTSB, CFI, LCN2, PRMT1, HMGCS1,
PMAIP1, SCARB1, TLR3, HSPA4, ADAMTS8, MMP3, CCNA2, RTP4, TXNRD1, SERPINA3, VEGFA, EEF2, HSP90AB1, CASP1, CD86, CKS1B, IDI1, TNFRSF12A, FN1, CASP4, AQP3, CSF3R, SQLE, HSPD1, IRF1,
ABCA1, NR1D2, LDLR, CSF2RBP1, POLR1B, TNFRSF1A, DDIT3, CXCR2, DUSP4, ACKR1, PLA2G4A, NFKBIZ, CSTB, ALB, NOS3, ANXA2, EPHX2, ADM, PIGR, CPNE5, CXCL3, CLEC6A, SYNE2, PPARG, DNAJA4,
TGFB1, TFRC, IER3, GADD45A, CD83, ANGPTL4, CEBPB, FFAR2, MS4A1, CHIA, CLCA1, CD274, CLEC7A, CSF3, SRXN1, CSF2RB, MAPK3, PPP1R15A, IL11, GPNMB, EDNRB, GPX3, CYP1A1, PPBP, IL1R2,
COL1A1, NFIL3, ACOD1, CDH1, PHGDH, PER2, AREG, HSPB1, GSTA1, BUB1, CSF1, NCF2, CYP2F1, PSAT1, CH25H, LY96, DNAJB4, MCM5, CXCL9, RGS1, PLA1A, DNAJA1, GSTM3, ACTB, ID2,
SERPINB2, DHCR24, FGG, AFDN, SPON1, IL2RB, TRAF6, SIRPA, PSMD12, CHL1, CCT2, CCR2, PLIN2, ORM1, ATF3, TNFRSF1B, MAPK14, NAT1, H3-3B, CCL22, PRDX6, FGA, HPGD, CXCL11, GGT1,
TP53, ORM2, CD22, NR4A1, CCR7, IL7, MMP14, GCH1, ADRB2, RNASE2, FKBP5, BDKRB1, PTPRC, RSAD2, IL7R, IL33, MMP2, KLF6, S100A9, C2CD4B, NGF, BCL2L13, METRNL, AMPD3, MUC1,
HSPA8, CCN2, MMP1, HBEGF, GSR, ENO3, MAPK8, PLAT, YWHAE, UBD, TNFAIP3, CASP6, S100A8, STAT1, OLR1, CDC20, TRIM16L, THBS1, OSM, DEDD2, HELLS, CD177, SIGLEC1, CYBB, PLA2G7,
IRF7, ANXA5, KITLG, PRC1, TYMP, PRDX1, CSF2RA, GATM, JUN, STAR, MEFV, CCNF, SLFN12L, FCGR2B, IRS1, SFTPD, PKIB, CCND1, VWF, LITAF, CCNB2, PYCARD, MGST1, GPAM, CHEK2,
CALCRL, TIPARP, PRICKLE1, MARCO, H2AC6, SLC2A12, HSPA1B, ME1, PECAM1, STIL, GRK3, CENPK, TPM3, SLC26A4, EGR1, XBP1, FAS, AKR1C2, IL17A, GATA3, CCR6, MARCKSL1, HGF, AGTR1, JAG1,
CAVIN2, SAA2, MMP12, NFE2L2, RSRP1, BLNK, TMEM37, UBE2B, LTF, PTP4A1, RCAN2, EDN1, CYP51A1, IQGAP2, BPIFA1, FST, MPO, BAX, ITIH4, FCGR2A, FIGNL1, GNE, E2F7, ATP2B2, SCD,
SIRPB1, CCNG2, NLRP3, ATP1A1, STEAP4, LRG1, GNA13, CP, IFI27, IL37, ZRANB3, IFNGR2, NFKBIE, LIF, KLF4, ABCC4, TSC22D3, AKR1B10, HNMT, KIF22, ACVR1B, PDGFRA, NT5DC2, RPS27L, ITGAX,
IFRD1, B2M, NOX4, GPAT3, MSMO1, DHCR7, FDPS, DPYD, LMNA, ICOS, LRP2, STING1, GZMK, AURKA, GSS, HSPE1, NCAPG2, LOXL2, USP18, DNAJB1, MB, VCP, KIF20B, AIF1, SLC5A1,
SLC7A2, MELK, FSHB, RNASE6, RELA, UBASH3B, IFI16, FPR2, MKI67, CYP1B1, P4HA1, FDFT1, SHCBP1, ASF1B, NPR3, SLC16A6, MYO1B, IGSF10, MS4A6A, EGR2, JUNB, DCLK1, CDCA2, NINJ1, CPS1,
CD36, SLC16A3, TJP1, LOX, H2AX, GDF15, TCP1, CD300C, PSMB8, MSR1, NR3C1, FXYD4, XCR1

Set: Respiratory Hypersensitivity
Link: http://ctdbase.org/detail.go?type=disease&acc=MESH:D012130
